carpal tunnel syndrome 2
Rattus norvegicus, Rat Genome Database disease ontology annotations

A carpal tunnel syndrome that has material basis in heterozygous mutation in the COMP gene on chromosome 19p13.11.

Identifier: DOID:0070467
Synonyms: CTS2
Parent terms: is a autosomal dominant disease; is a carpal tunnel syndrome
Evidence codes: ISO sequence orthology

Genes annotated directly (1):
- Comp (cartilage oligomeric matrix protein): ISO from OMIM; ISO from ClinVar PMID:15756302
